Organism: Rattus norvegicus
Source: Rat Genome Database disease ontology annotations
Evidence codes: ISO sequence orthology

Genes annotated directly (1):
- Pigt (phosphatidylinositol glycan anchor biosynthesis, class T): ISO from OMIM; ISO from ClinVar PMID:25741868

Disease: Paroxysmal Nocturnal Hemoglobinuria 2
Identifier: DOID:9008263
Synonyms: PNH2
Parent terms: is a paroxysmal nocturnal hemoglobinuria
